Organism: Rattus norvegicus
Source: Gene Ontology annotations
Aspect: biological process
Evidence codes: IEA electronic annotation; ISO sequence orthology; ISS sequence or structural similarity

Genes annotated directly (2):
- Ace2 (angiotensin converting enzyme 2): involved in, IEA; ISO
- Tnni3k (TNNI3 interacting kinase): involved in, ISS; IEA; ISO

Genes annotated directly: involved in, ISO (6):
Agt, Dsg2, Ehd3, Mir19a, Nkx2-5, Tmem65

Further genes annotated to more specific terms (6):
- Ank2 (ankyrin 2)
- Gja5 (gap junction protein, alpha 5)
- Gjd3 (gap junction protein, delta 3)
- Ryr2 (ryanodine receptor 2)
- Tbx5 (T-box transcription factor 5)
- Trpm4 (transient receptor potential cation channel, subfamily M, member 4)

GO term: regulation of cardiac conduction
Any process that modulates the frequency, rate or extent of cardiac conduction.
Identifier: GO:1903779
Parent terms: is a regulation of heart contraction
Regulates: regulates cardiac conduction
Child terms with annotated genes: regulation of atrial cardiac muscle cell action potential (4); negative regulation of cardiac conduction (1); positive regulation of cardiac conduction (1)
